Organism: Homo sapiens
Source: ChEA3 tissue library, innate immunity
Content: genes co-expressed with the factor in samples of this tissue

Co-expressed genes (300):
LGSN, SSX7, WNT16, TEX15, RP11-274B21.1, MS4A1, RBM41, BLK, CDC20B, MBLAC1, BPIFB1, RP11-355O1.7, RPSAP49, RP11-308D16.2, SLC19A4P, GDPD4, CNTRL, BSND, CFAP52, P2RX6, SLC6A14, TEX11, LINC00933, WDR72, RP11-17M15.2,
PRKXP1, CABP1, ART3, RP11-274B21.13, AC007040.11, IGHG3, NFX1, USP28, USP29, ADAMTS7P4, FLG2, AGMO, ITPR3, NOX5, FNBP1P1, IGKJ2, TREML2, LRRC77P, SPPL2B, CTD-2568A17.1, AOPEP, FANCC, CA6, EPPK1, MINDY4,
MYO3B, RP1-130L23.1, PDE7B, G2E3, C6orf163, AP003068.18, FCRL5, RP5-961K14.2, CPN2, AC083899.1, RERG, RPL23AP65, LHFPL5, VWC2, DET1, ZPBP2, FCRL3, ZNF594, ENSAP2, RGR, LRRC18, CASP8, MTND4LP30, ANKRD45, SLIRP-OT1,
ZNF525, GORASP1, TTN, FBXO16, WDCP, IDSP1, H2BC19P, POU6F2, ZNF81, CTD-2179L22.1, TRNT1, CEP164P1, TUBA4B, RP11-241F15.3, DYNAP, RGSL1, PYHIN1, MYH7B, NT5C1B, TTPA, RDH16, PMS2P11, TPRXL, RP11-52I18.1, TUBB8P1,
IGHJ3P, RP11-730B22.1, IGHV2-70, AC009413.2, CHP2, CENPC, CES1P2, ADAM18, CDC40, RIMKLBP1, DYNLL1P4, RP11-347H15.3, RP11-577H5.1, HHIP, RP11-321E2.2, OR7E21P, RP4-758J24.4, TRBVA, AC000041.10, ASIC5, TRBJ2-6, RP11-98L12.2, RP11-655M14.14, PTP4A1P3, BUB1P1,
GS1-388B5.6, MYCLP2, PRY, PRY2, AC091813.2, PHB1P15, IGFL4, RFPL4AP6, RP11-627D16.2, GNAT3, AL008723.1, IGKV2-29, RFPL2, LIAS, ABCD2, SPDYE18, NKAPP1, ARL17A, ATP5MC1P3, CEP295, RIPOR2, RTL10, BANF1P3, RPL7P21, RP11-50E11.2,
RP11-1036F1.1, SP140, TRAF6P1, RP11-766H1.1, PSMD10P2, PRORSD1P, ANAPC4, RBM23, PCDHGB1, BTBD7P1, THADA, PCED1B, FAM50B, RPS6P16, FANCD2P2, AC004980.8, ZNF491, TPI1P2, IGKV4-1, DFFB, FMO5, HOATZ, ZNF559, ZNF76, RP11-762H8.2,
RP11-432M8.5, PHB1P6, RP11-216N14.7, ADGRG2, CCDC138, RP11-254B13.4, CD37, IL20RB, UVSSA, RP4-535B20.2, IGKC, C20orf144, ZNF592, H4C16, SMIM31, RP11-73E6.2, OR4F13P, RHBDD1, TTC16, CTB-159G17.4, RP11-432M8.2, MCPH1, PTPN3, ALKBH4, PXK,
ZNF180, BANK1, RP11-950K24.2, ADAM5, LCN8, RINL, ATP5MGP3, GPR63, GLE1, NMD3P1, DUX4L17, RP11-677M14.6, RP11-480N24.4, NOG, ARHGEF3, RPL7P41, MLYCD, RPL21P106, ELOCP28, RP11-58K22.2, PEX11B, RP11-1084A12.1, RP11-460N11.2, AC006335.11, SLC22A14,
ADAM6, AC104978.1, SAMD11P1, RP11-810K23.6, DGLUCY, MTCO2P33, RP11-93O14.1, TCEA1P4, ZNF831, RP11-1360M22.2, RP5-828K20.1, SNTN, RPS26P47, ELOCP20, RP1-207H1.2, RP11-277P12.6, RNF43, OR2A7, TNPO1P3, RAD1P2, ENPP7P6, CD79A, XBP1P1, TNPO1P2, ZNF962P,
PTPN22, RPL21P120, RPL9P25, IGHJ2, AC003006.7, ZNF876P, RPS6P7, FAM9C, DENND2C, IL3, SHLD2P2, SDHAF3, LMAN1L, FAABTP, DUX4L26, FAM209B, LINC00431, C4orf17, SRMP2, RP11-236P24.1, ILDR1, CARF, OXR1, DAOA, RP11-383F6.1,
ZNF683, IZUMO1, FAM185A, AC008072.1, RP5-1063M23.3, CYP4F3, RP11-468E2.6, HMGB1P16, OR11H12, CH17-60O17.7, RP11-1060J15.3, CCDC187, RP1-76C18.1, RP11-142L1.3, OR2AO1P, HMGB1P7, FAM90A18, FAM90A19, FAM90A9, FAM90A16, EEF1DP6, CTD-2643K12.1, ZNF488, PCGF7P, AC002310.11

Transcription factor: ZNF717 (zinc finger protein 717)
